Organism: Homo sapiens
Source: ChEA3 tissue library, other lower GI
Content: genes co-expressed with the factor in samples of this tissue

Co-expressed genes (300):
CSRNP1, NR4A1, ATF3, FOSB, KLF2, TESMIN, CH507-42P11.8, BTG2, ZFP36, TRIB1, PER1, SERPINB9, EGR1, NR4A3, DUSP1, JUNB, HLA-DMB, UCK2, JUND, RP11-761N21.2, UPK1B, DUOXA1, MMP26, HLA-DOB, GSN,
TM4SF1, SORD, CCN1, KLF4, TFPI2, CES4A, SQLE, CTNNA2, NALF2, RP11-96J15.1, GMPR, SLC25A48, ARL4C, DHRS7, DUOX1, ABCG1, FRAT2, CTSG, HGD, ANO10, C11orf96, GEM, GJB6, SPHK1, EGR2,
TPPP, SPINT3, STX19, MFSD6L, PPP1R15A, TPD52L1, PCARE, SLAIN1, ZNF750, MAS1L, RP11-2C24.5, SMIM5, MAFK, NPPC, COXFA4L3, CST4, DUSP5, SLC43A1, CYP26A1, GGTA1P, LINGO4, SOX7, NLRP5, PRB3, CD9,
HBEGF, VPREB3, SLC7A4, SCGB1D2, DUSP8, FOS, FXYD4, RTP5, ITIH5, PLXNB3, VPS37B, CPA3, ADAMTS8, SIK1, SYT10, CMA1, WHRN, LUZP4P1, DNM1P28, GNG11, GPR15LG, RHOB, HES4, MCCD1, CEBPD,
EGR3, AWAT2, OCIAD2, KRT8, ZSWIM4, CREB3L1, TNFAIP3, PIM3, RAB4A, ATP6V1H, KBTBD3, PRKAG2, MARCHF3, HDC, B4GALT4, OPRK1, TRPM6, CST1, MFSD6, AK4P6, ALDH3B2, RNF183, TLR5, LRRC1, TPSAB1,
ALOX12B, DPT, NEDD9, KRTAP21-2, MTND5P14, HSPE1P7, NDUFC2, SLC16A6, WNT9A, AC138517.4, BIRC3, XTBD1P2, RP11-147I11.1, ACP6, HMGB3P19, RPL36AP40, OR7E4P, TMED3, TUBB4BP3, NFKBIA, CYTH1, ETF1P3, IDH1, KDM6B, PEBP4,
RORC, GJB2, CYB5A, SLC46A2, RPL26P9, MTARC1, CXCL2, RCAN1, SLC25A38, CMYA5, MTNR1B, ATP10A, DEFA5, PRIMA1, H3-5, IGSF8, SLC8A2, ABCA12, ELP3, TBC1D3K, GAPDHP24, CCN2, DPEP1, PEA15, DUSP2,
RP5-935K16.2, STBD1, TAP2, JUN, CTD-2501B8.5, NPIPA3, RGS1, ZNF331, TTC21A, GAPDHP20, AC234582.2, ZNF528, GPR31, SIDT1, LARGE2, RP11-392O18.2, CBR3, EEF1DP5, CSRP2, SORBS2, ECI2, CKMT2, GAPDHP73, KDM5D, MEGF10,
TFCP2L1, XDH, ASRGL1, IL20RA, ATP6V1G1, ADK, CITED4, TP53INP2, MT-ND2, RNF122, JOSD1, PPM1H, TPMTP2, LMNA, FGF16, MIDN, SLC12A6, SCGB1D4, AC013470.8, NEBL, TRAK1, BHLHE40, MRPL3, ABRACL, SLC23A1,
WARS1, FOLR1, GUCA2A, RECQL5, TMEM184A, SLCO3A1, PDGFB, AK4, MNMIP1, KRT18P48, DNAJC15, PKD1L1, FDFT1, RNASET2, GPR17, ST6GALNAC1, HSD3BP4, YBX2, PHF8, SEPTIN4, PRKX, MOAP1, NDRG2, CYCSP39, TDRD10,
VAMP8, GOLPH3, MAP2K6, AC255361.1, KLF9, SERPINA5, GHSR, CTAGE9, STEAP4, MORF4L1P1, MGST2, TMEM154, ST3GAL6, SNX9, CLN8, DUSP4, RAB15, GORASP1, CAPN6, RPL30P4, ACP3, POU5F1B, VEGFD, KRT8P14, MAFF,
ENTPD3, GAD1, HADHB, BOLA2P1, MRGPRD, OR7E158P, XXBAC-B562F10.12, RP11-723O4.6, MT1F, FAM177B, DEFA4, TSC22D3, SIPA1, AJM1, PKD1P1, GRHL2, FCMR, CPO, AC006116.13, OR2A4, SMS, ATP6V0E2, NUDT16, FSBP, MPC1

Transcription factor: NR4A2 (nuclear receptor subfamily 4 group A member 2)
